Organism: Homo sapiens
Source: Enrichr library GeDiPNet 2023
Set type: genes associated with a disease
Resource: http://gedipnet.bicnirrh.res.in/

Genes (9):
- NF2 (NF2, moesin-ezrin-radixin like (MERLIN) tumor suppressor)
- NF1 (neurofibromin 1)
- LZTR1 (leucine zipper like post translational regulator 1)
- EED (embryonic ectoderm development)
- AXL (AXL receptor tyrosine kinase)
- SUZ12 (SUZ12 polycomb repressive complex 2 subunit)
- COQ6 (coenzyme Q6, monooxygenase)
- SMARCB1 (SWI/SNF related BAF chromatin remodeling complex subunit B1)
- WT1 (WT1 transcription factor)

Set: Schwannomatosis
